LHFPL5 (Homo sapiens): relations recorded in curated interaction databases

LHFPL5 interacts with ADGRG3 (IntAct/BioGRID) [PMID 32296183]; APOL3 (IntAct/BioGRID) [PMID 32296183]; AQP2 (IntAct/BioGRID) [PMID 32296183]; AQP6 (IntAct/BioGRID) [PMID 32296183]; AQP9 (IntAct/BioGRID) [PMID 32296183]; ARMC10 (BioGRID) [PMID 33961781]; BCL2L13 (IntAct) [PMID 31515488]; BTN2A2 (IntAct/BioGRID) [PMID 32296183]; C14orf180 (IntAct/BioGRID) [PMID 32296183]; C1GALT1 (BioGRID) [PMID 32296183]; C3orf52 (IntAct/BioGRID) [PMID 32296183]; C5orf46 (IntAct/BioGRID) [PMID 32296183]; CD37 (IntAct/BioGRID) [PMID 32296183]; CD53 (IntAct/BioGRID) [PMID 32296183]; CD72 (IntAct/BioGRID) [PMID 32296183]; CD79A (IntAct/BioGRID) [PMID 32296183]; CD81 (IntAct/BioGRID) [PMID 32296183]; CDS2 (IntAct/BioGRID) [PMID 32296183]; CERS4 (IntAct/BioGRID) [PMID 32296183]; CLCN7 (IntAct/BioGRID) [PMID 32296183]; CLDN22 (IntAct/BioGRID) [PMID 32296183]; CLDN5 (IntAct/BioGRID) [PMID 32296183]; CLDND2 (IntAct/BioGRID) [PMID 32296183]; CLEC14A (IntAct/BioGRID) [PMID 32296183]; CMTM7 (IntAct/BioGRID) [PMID 32296183].
LHFPL5 interacts with CREB3 (IntAct/BioGRID) [PMID 25910212, 31515488]; CREB3L1 (IntAct/BioGRID) [PMID 32296183]; CTXN3 (IntAct/BioGRID) [PMID 32296183]; CXCL16 (BioGRID) [PMID 32296183]; CYB561 (IntAct/BioGRID) [PMID 32296183]; DAGLA (IntAct/BioGRID) [PMID 32296183]; ELOVL4 (IntAct/BioGRID) [PMID 32296183]; EMP1 (IntAct/BioGRID) [PMID 32296183]; EMP3 (IntAct/BioGRID) [PMID 32296183]; ENTPD3 (IntAct/BioGRID) [PMID 32296183]; ERG28 (IntAct/BioGRID) [PMID 32296183]; ERGIC3 (IntAct/BioGRID) [PMID 32296183]; FAM209A (IntAct/BioGRID) [PMID 32296183]; FCGR1A (IntAct/BioGRID) [PMID 32296183]; FFAR2 (IntAct/BioGRID) [PMID 32296183]; FNDC9 (IntAct/BioGRID) [PMID 32296183]; FXYD6 (IntAct/BioGRID) [PMID 32296183]; FZD2 (BioGRID) [PMID 33961781]; GGT7 (IntAct/BioGRID) [PMID 25416956, 25910212, 31515488, 32296183, 33961781]; GJA8 (IntAct/BioGRID) [PMID 32296183]; GJB2 (IntAct/BioGRID) [PMID 32296183]; GJB3 (IntAct/BioGRID) [PMID 32296183]; GJB4 (IntAct/BioGRID) [PMID 32296183]; GJB6 (IntAct/BioGRID) [PMID 32296183]; GNAQ (BioGRID) [PMID 33961781].
LHFPL5 interacts with GPR152 (IntAct/BioGRID) [PMID 32296183]; GPR37L1 (IntAct/BioGRID) [PMID 32296183]; GPR42 (IntAct/BioGRID) [PMID 32296183]; GPRC5D (IntAct/BioGRID) [PMID 32296183]; GPX8 (IntAct/BioGRID) [PMID 32296183]; HAS3 (IntAct/BioGRID) [PMID 32296183]; HLA-DQA2 (IntAct/BioGRID) [PMID 32296183]; INSIG2 (IntAct/BioGRID) [PMID 32296183]; ITGB2 (IntAct/BioGRID) [PMID 32296183]; JAGN1 (IntAct/BioGRID) [PMID 32296183]; KASH5 (IntAct/BioGRID) [PMID 25416956, 25910212, 32296183]; KCNK5 (IntAct/BioGRID) [PMID 32296183]; KIR2DL3 (IntAct/BioGRID) [PMID 32296183]; KTN1 (IntAct/BioGRID) [PMID 32296183]; LAT (IntAct/BioGRID) [PMID 32296183]; LIME1 (IntAct/BioGRID) [PMID 32296183]; LMNA (BioGRID) [PMID 24623722]; LNPEP (IntAct/BioGRID) [PMID 32296183]; LPAR3 (IntAct/BioGRID) [PMID 32296183]; LRRC25 (IntAct/BioGRID) [PMID 32296183]; LRRC4C (IntAct/BioGRID) [PMID 32296183]; MFF (IntAct/BioGRID) [PMID 32296183]; MFSD5 (IntAct/BioGRID) [PMID 32296183]; MIP (IntAct/BioGRID) [PMID 32296183]; MS4A13 (IntAct/BioGRID) [PMID 32296183].
LHFPL5 interacts with MTIF3 (IntAct/BioGRID) [PMID 32296183]; NINJ2 (IntAct/BioGRID) [PMID 32296183]; NIPAL4 (IntAct/BioGRID) [PMID 32296183]; NKG7 (IntAct/BioGRID) [PMID 32296183]; NRG4 (IntAct/BioGRID) [PMID 32296183]; PDZK1IP1 (IntAct/BioGRID) [PMID 32296183]; PHKA1 (BioGRID) [PMID 33961781]; PKD2 (BioGRID) [PMID 33961781]; PLLP (IntAct/BioGRID) [PMID 32296183]; PLP1 (IntAct/BioGRID) [PMID 32296183]; PLP2 (IntAct/BioGRID) [PMID 32296183]; REEP5 (BioGRID) [PMID 33961781]; REEP6 (BioGRID) [PMID 33961781]; RMDN3 (IntAct/BioGRID) [PMID 32296183]; RPRM (IntAct/BioGRID) [PMID 32296183]; RUSF1 (IntAct/BioGRID) [PMID 32296183]; SAR1A (IntAct/BioGRID) [PMID 32296183]; SEC22A (IntAct/BioGRID) [PMID 32296183]; SEC22B (IntAct/BioGRID) [PMID 32296183]; SERP1 (IntAct/BioGRID) [PMID 32296183]; SERP2 (IntAct/BioGRID) [PMID 32296183]; SERTM1 (IntAct/BioGRID) [PMID 32296183]; SLC16A2 (BioGRID) [PMID 32296183]; SLC34A2 (IntAct/BioGRID) [PMID 32296183]; SLC35A1 (IntAct/BioGRID) [PMID 32296183].
LHFPL5 interacts with SLC35B4 (IntAct/BioGRID) [PMID 32296183]; SLC35C2 (IntAct/BioGRID) [PMID 32296183]; SLC41A1 (IntAct/BioGRID) [PMID 32296183]; SMIM1 (IntAct/BioGRID) [PMID 32296183]; SYNJ2BP (IntAct/BioGRID) [PMID 32296183]; TEX264 (IntAct/BioGRID) [PMID 32296183]; TFRC (IntAct/BioGRID) [PMID 32296183]; TIMMDC1 (IntAct/BioGRID) [PMID 32296183]; TM4SF18 (IntAct/BioGRID) [PMID 32296183]; TM4SF4 (IntAct/BioGRID) [PMID 32296183]; TMEM100 (IntAct/BioGRID) [PMID 32296183]; TMEM107 (IntAct/BioGRID) [PMID 32296183]; TMEM128 (IntAct/BioGRID) [PMID 32296183]; TMEM186 (BioGRID) [PMID 33961781]; TMEM201 (IntAct/BioGRID) [PMID 32296183]; TMEM218 (IntAct/BioGRID) [PMID 32296183]; TMEM229B (IntAct/BioGRID) [PMID 32296183]; TMEM248 (IntAct/BioGRID) [PMID 32296183]; TMEM254 (IntAct/BioGRID) [PMID 32296183]; TMEM259 (BioGRID) [PMID 33961781]; TMEM31 (BioGRID) [PMID 32296183]; TMEM42 (IntAct/BioGRID) [PMID 32296183]; TMEM50B (IntAct/BioGRID) [PMID 32296183]; TMEM52B (IntAct/BioGRID) [PMID 32296183]; TMEM60 (IntAct/BioGRID) [PMID 32296183].
LHFPL5 interacts with TMEM86A (IntAct/BioGRID) [PMID 32296183]; TMEM97 (IntAct/BioGRID) [PMID 32296183]; TMX1 (IntAct/BioGRID) [PMID 32296183]; TMX2 (IntAct/BioGRID) [PMID 32296183]; TRARG1 (BioGRID) [PMID 32296183]; TSPAN33 (IntAct/BioGRID) [PMID 32296183]; TSPAN7 (IntAct/BioGRID) [PMID 32296183]; TSPO (IntAct/BioGRID) [PMID 32296183]; UBIAD1 (IntAct/BioGRID) [PMID 32296183]; VAMP3 (IntAct/BioGRID) [PMID 32296183]; VMA21 (IntAct/BioGRID) [PMID 32296183]; ZDHHC15 (IntAct/BioGRID) [PMID 32296183].